histone H3-K14 acetyltransferase complex
Mus musculus, Gene Ontology annotations

A protein complex that can catalyze the acetylation of lysine at position 14 in histone H3.

Identifier: GO:0036409
Synonyms: H3-K14 histone acetyltransferase complex; histone acetyltransferase complex (H3-K14 specific); histone H3 Lys 14 (H3K14) acetyltransferase complex; histone H3K14 acetyltransferase complex
Parent terms: is a H3 histone acetyltransferase complex; is a nuclear protein-containing complex
Aspect: cellular component
Evidence codes: IBA biological aspect of ancestor; IDA direct assay; IEA electronic annotation; ISO sequence orthology

Genes annotated directly (2):
- Kat7 (K(lysine) acetyltransferase 7): part of, IDA PMID:21753189; IDA PMID:31827282; IBA; IEA; 1 more
- Brd1 (bromodomain containing 1): part of, IDA PMID:21753189; IEA; ISO
